PMC4179643-NAN-08-72.nxml--Top 10 Up-Regulated Genes
Homo sapiens, Enrichr library Rummagene signatures

Study: PMC4179643
Set type: gene sets mined from supplementary tables of open-access papers
Resource: https://rummagene.com/

Labelled up (19):
- ALAS1 (5'-aminolevulinate synthase 1)
- ATF3 (activating transcription factor 3)
- BTG2 (BTG anti-proliferation factor 2)
- CIART (circadian associated repressor of transcription)
- DBP (D-box binding PAR bZIP transcription factor)
- DUSP1 (dual specificity phosphatase 1)
- FOS (Fos proto-oncogene, AP-1 transcription factor subunit)
- HMGCR (3-hydroxy-3-methylglutaryl-CoA reductase)
- IGFBP1 (insulin like growth factor binding protein 1)
- JUN (Jun proto-oncogene, AP-1 transcription factor subunit)
- LCN2 (lipocalin 2)
- MAFB (MAF bZIP transcription factor B)
- MFSD2A (MFSD2 lysolipid transporter A, lysophospholipid)
- MT1X (metallothionein 1X)
- MT2A (metallothionein 2A)
- SAA1 (serum amyloid A1)
- SAA2 (serum amyloid A2)
- SULT1E1 (sulfotransferase family 1E member 1)
- USP2 (ubiquitin specific peptidase 2)
